enzyme binding
Canis lupus familiaris, Gene Ontology annotations

Binding to an enzyme, a protein with catalytic activity.

Identifier: GO:0019899
Parent terms: is a protein binding
Child terms with annotated genes: protease binding (83); adenylate cyclase binding (9); DEAD/H-box RNA helicase binding (3); kinase binding (469); phosphatase binding (109); thioesterase binding (4); acrosin binding (4); histone acetyltransferase binding (17); glutamate-cysteine ligase catalytic subunit binding (1); lipase binding (10); histone deacetylase binding (79); phospholipase binding (11); small protein activating enzyme binding (1); ubiquitin-like protein ligase binding (187); ubiquitin-like protein conjugating enzyme binding (29); DNA topoisomerase binding (2); GTP cyclohydrolase binding (1); nitric-oxide synthase binding (6); GTPase binding (221); ATPase binding (50); RNA polymerase binding (56); DNA polymerase binding (15); histone methyltransferase binding (10)
Aspect: molecular function
Further genes annotated only to more specific terms: 1128
Evidence codes: IEA electronic annotation; ISS sequence or structural similarity

Genes annotated directly (1):
- HACD1 (3-hydroxyacyl-CoA dehydratase 1): enables, ISS

Genes annotated directly: enables, IEA (206):
A0A8I3MQ85, A0A8I3NGQ0, A2M, ABCD1, ABL1, ADRB2, AKIRIN2, ANK1, ANKMY2, APBA3, APH1A, APOA1, APOA2, APOA5, APOE, ARPC4, ARRB2, ATF6, ATG3, ATP5IF1, AXIN1, AXIN2, BRCA1, BTG1, CAD,
CASC3, CAT, CAV1, CBS, CBX1, CBX4, CCAR2, CD4, CFTR, CNOT12, CNTNAP2, COPS5, CPSF1, CSF3, CTNNB1, CTNNBL1, CUTA, CYP1A2, CYP2E1, DAXX, DCPH1, DHCR24, DIS3L, DNMT3L, DTX3L,
DVL1, EGFR, EGR1, EIF2AK3, ERN1, ESR1, ESR2, FLCN, FNIP1, FNTB, FOXO4, GBP1, GCKR, GOLGA7B, H2AX, HACD2, HACD3, HACD4, HAND1, HDAC1, HDAC10, HDAC2, HDAC3, HDAC6, HDHD2,
HIF1A, HINFP, HLCS, HMGA1, HNRNPUL1, HOXA9, HSPA2, HSPA5, HSPA9, IGBP1, IL6R, JUN, JUND, KAT8, KDM1A, KIAA0232, KMT2E, LAMP1, LDB1, LONP2, MACROH2A1, MAP2K7, MAP3K13, MARCHF6, MARCHF7,
MAT2B, MCM2, MCM9, MDM4, MID1, MID2, MLEC, MLH1, MMS19, MSH3, MSH6, MST1R, MYOD1, NCOA6, NEDD4, NFKBIA, NLRP1, NOD2, NOTCH1, NOTCH2, NOXA1, NOXO1, NR2E1, OGG1, PARP1,
PARP14, PAWR, PCCA, PCNA, PDGFRB, PHB1, PHLDB3, PLSCR1, PLSCR4, PMS1, POLB, PPP3CA, PRKCD, PRKCE, PRKCH, PRKN, PRMT1, PRMT8, PSENEN, PTEN, PTPN1, PYCARD, RAD51, RAF1, RANBP9,
RARA, RASA1, RCOR1, RELA, RFC2, RFC4, RFC5, RPS3, RYR1, RYR2, SCARB2, SCN5A, SCNM1, SELENOS, SNCA, SORT1, SPDL1, STBD1, STC2, STUB1, SYNE1, TAF10, TARBP2, TBC1D12, TBP,
TEP1, TERF2, TFEB, TGFB1, TH, TMBIM6, TNKS2, TRAF2, TRAF4, TRIB1, TRIB3, TSPAN10, TSPAN15, TSPAN17, TSPAN33, TTN, TUBA4A, TUT1, U2AF2, USF1, VAPB, VSIR, WDR70, WDR76, WWOX,
XRCC1, XRCC4, ZFHX3, ZFP36, ZNF346, ZNHIT6
